GOBP_LYMPHATIC_ENDOTHELIAL_CELL_DIFFERENTIATION
Homo sapiens, MSigDB 2026.2.Hs, GO biological process

lymphatic endothelial cell differentiation

Exact source: GO:0060836

Members (9):
ACVR2B, BMPR2, SOX18, NR2F2, TIE1, PROX2, PROX1, PDPN, ACVRL1
